GOBP_POSITIVE_REGULATION_OF_GRANULOCYTE_CHEMOTAXIS
Mus musculus, MSigDB 2026.2.Mm, GO biological process

positive regulation of granulocyte chemotaxis

Exact source: GO:0071624

Members (34):
Cd74, C1qbp, Lbp, Nckap1l, Il23a, Ccl21b, Sell, Ednra, C5ar1, Mospd2, Ccr7, Dysf, Thbs4, Edn1, Rac1, Ccl21a, Myo1f, Il1b, Dapk2, Xcl1, Perp, Cxcr2, Ccl19, Ppbp, S100a14,
C3ar1, Il4, Mcu, Ripor2, Tirap, Mdk, Rac2, Dnm1l, Camk1d
